# IFT57

Organism: Homo sapiens
Source: Harmonizome dataset Pathway Commons Protein-Protein Interactions
Set type: interacting protein
Association: protein-protein associations from low-throughput or high-throughput protein-protein interaction data
Measurement: association by data aggregation

intraflagellar transport 57.  (NCBI Entrez Gene Database, 55081)

Genes (13):
- BFAR (bifunctional apoptosis regulator)
- BLOC1S2 (biogenesis of lysosomal organelles complex 1 subunit 2)
- CASP8 (caspase 8)
- GLI1 (GLI family zinc finger 1)
- GLI2 (GLI family zinc finger 2)
- GLI3 (GLI family zinc finger 3)
- GSTK1 (glutathione S-transferase kappa 1)
- HIP1 (huntingtin interacting protein 1)
- IFT20 (intraflagellar transport 20)
- SMAD2 (SMAD family member 2)
- SUFU (SUFU negative regulator of hedgehog signaling)
- UBC (ubiquitin C)
- ZDHHC17 (zDHHC palmitoyltransferase 17)

Link: http://www.ncbi.nlm.nih.gov/gene/55081
